Gene set: MP_MESOCARDIA
Species: Mus musculus
Database: MSigDB 2026.2.Mm, Mammalian Phenotype Ontology
Description: congenital defect in which the heart is located in the middle of the thorax instead of on the left side (levocardia, the normal position)
Exact source: MP:0000650

Members (19):
Acvr2b, Cfc1, Cited2, Dnah11, Dnah5, Foxh1, Lama5, Megf8, Mgrn1, Mosmo, Nat8f5, Odad2, Pcsk5, Pierce1, Pkd2, Psme4, Rfx3, Tbc1d32, Zic2
